PRRC1
Homo sapiens, miEAA, NPInter mature

microRNAs (57):
hsa-miR-449c-3p hsa-miR-936 hsa-miR-548i hsa-miR-656-3p hsa-miR-548x-3p hsa-miR-148a-3p hsa-miR-374b-3p hsa-miR-20a-3p hsa-miR-522-3p hsa-miR-1243 hsa-miR-410-3p hsa-miR-488-3p hsa-miR-802 hsa-miR-30c-1-3p hsa-miR-519a-3p hsa-miR-3121-3p hsa-miR-541-3p hsa-miR-142-3p hsa-miR-374a-3p hsa-miR-518e-3p hsa-miR-376a-5p hsa-miR-1277-3p hsa-miR-526a-5p hsa-miR-432-3p hsa-miR-518d-3p
hsa-miR-411-3p hsa-miR-708-3p hsa-miR-548h-5p hsa-miR-1301-3p hsa-miR-455-3p hsa-miR-2115-3p hsa-miR-181a-3p hsa-miR-548w hsa-miR-7-2-3p hsa-miR-181d-5p hsa-miR-520c-3p hsa-miR-380-3p hsa-miR-30c-2-3p hsa-miR-519c-3p hsa-miR-1226-3p hsa-miR-1304-5p hsa-miR-379-3p hsa-miR-28-3p hsa-miR-548v hsa-miR-181b-5p hsa-miR-1322 hsa-miR-518f-3p hsa-miR-532-3p hsa-miR-548k hsa-miR-519b-3p
hsa-miR-466 hsa-miR-944 hsa-miR-4262 hsa-miR-606 hsa-miR-34b-3p hsa-miR-181c-3p hsa-miR-523-3p
